cardiolipin binding
Schizosaccharomyces pombe, Gene Ontology annotations

Binding to cardiolipin.

Identifier: GO:1901612
Parent terms: is a phosphatidylglycerol binding
Aspect: molecular function
Evidence codes: IDA direct assay

Genes annotated directly (2):
- num1 (dynein-anchoring factor Num1): enables, IDA PMID:30649994
- tam41 (putative protein Tam41): enables, IDA PMID:31178220
